# AAK1

Organism: Homo sapiens
Source: Harmonizome dataset PhosphoSitePlus Substrates of Kinases
Set type: kinase
Association: substrate-kinase associations from low-throughput or high-throughput phosphoproteomics data
Measurement: association by data aggregation

AP2 associated kinase 1. Adaptor-related protein complex 2 (AP-2 complexes) functions during receptor-mediated endocytosis to trigger clathrin assembly, interact with membrane-bound receptors, and recruit encodytic accessory factors. This gene encodes a member of the SNF1 subfamily of Ser/Thr protein kinases. The protein interacts with and phosphorylates a subunit of the AP-2 complex, which promotes binding of AP-2 to sorting signals found in membrane-bound receptors and subsequent receptor endocytosis. Its kinase activity is stimulated by clathrin. Alternatively spliced transcript variants have been described, but their biological validity has not been determined. [provided by RefSeq, Jul 2008] (NCBI Entrez Gene Database, 22848)

Genes (2):
AP2M1, NUMB

Link: http://www.ncbi.nlm.nih.gov/gene/22848
